REACTOME_SLC_MEDIATED_TRANSPORT_OF_INORGANIC_ANIONS
Homo sapiens, MSigDB 2026.2.Hs, Reactome pathways

SLC-mediated transport of inorganic anions

Exact source: R-HSA-9958790

Members (35):
- AHCYL2 (adenosylhomocysteinase like 2)
- SLC12A1 (solute carrier family 12 member 1)
- SLC12A2 (solute carrier family 12 member 2)
- SLC12A3 (solute carrier family 12 member 3)
- SLC12A4 (solute carrier family 12 member 4)
- SLC12A5 (solute carrier family 12 member 5)
- SLC12A6 (solute carrier family 12 member 6)
- SLC12A7 (solute carrier family 12 member 7)
- SLC13A1 (solute carrier family 13 member 1)
- SLC13A4 (solute carrier family 13 member 4)
- SLC17A1 (solute carrier family 17 member 1)
- SLC20A1 (solute carrier family 20 member 1)
- SLC20A2 (solute carrier family 20 member 2)
- SLC26A1 (solute carrier family 26 member 1)
- SLC26A11 (solute carrier family 26 member 11)
- SLC26A2 (solute carrier family 26 member 2)
- SLC26A3 (solute carrier family 26 member 3)
- SLC26A4 (solute carrier family 26 member 4)
- SLC26A6 (solute carrier family 26 member 6)
- SLC26A7 (solute carrier family 26 member 7)
- SLC26A9 (solute carrier family 26 member 9)
- SLC34A1 (solute carrier family 34 member 1)
- SLC34A2 (solute carrier family 34 member 2)
- SLC34A3 (solute carrier family 34 member 3)
- SLC4A1 (solute carrier family 4 member 1 (Diego blood group))
- SLC4A10 (solute carrier family 4 member 10)
- SLC4A2 (solute carrier family 4 member 2)
- SLC4A3 (solute carrier family 4 member 3)
- SLC4A4 (solute carrier family 4 member 4)
- SLC4A5 (solute carrier family 4 member 5)
- SLC4A7 (solute carrier family 4 member 7)
- SLC4A8 (solute carrier family 4 member 8)
- SLC4A9 (solute carrier family 4 member 9)
- SLC5A5 (solute carrier family 5 member 5)
- SLC5A8 (solute carrier family 5 member 8)
